# RNA polymerase II, core complex

Organism: Homo sapiens
Source: Gene Ontology annotations
Aspect: cellular component
Evidence codes: IBA biological aspect of ancestor; IDA direct assay; IEA electronic annotation; IPI physical interaction

RNA polymerase II, one of three nuclear DNA-directed RNA polymerases found in all eukaryotes, is a multisubunit complex; typically it produces mRNAs, snoRNAs, and some of the snRNAs. Two large subunits comprise the most conserved portion including the catalytic site and share similarity with other eukaryotic and bacterial multisubunit RNA polymerases. The largest subunit of RNA polymerase II contains an essential carboxyl-terminal domain (CTD) composed of a variable number of heptapeptide repeats (YSPTSPS). The remainder of the complex is composed of smaller subunits (generally ten or more), some of which are also found in RNA polymerases I and III. Although the core is competent to mediate ribonucleic acid synthesis, it requires additional factors to select the appropriate template.

Genes annotated directly (17):
- MYZAP (myocardial zonula adherens protein): part of, IBA
- POLR2A (RNA polymerase II subunit A): part of, IPI PMID:30190596; IDA PMID:9852112; IPI PMID:9852112; IBA
- POLR2B (RNA polymerase II subunit B): part of, IPI PMID:30190596; IDA PMID:9852112; IPI PMID:9852112; IBA
- POLR2C (RNA polymerase II subunit C): part of, IPI PMID:30190596; IDA PMID:9852112; IPI PMID:9852112; IBA
- POLR2D (RNA polymerase II subunit D): part of, IPI PMID:30190596; IDA PMID:9528765; IDA PMID:9852112; IPI PMID:9852112; 2 more
- POLR2E (RNA polymerase II, I and III subunit E): part of, IPI PMID:30190596; IDA PMID:9852112; IPI PMID:9852112; IBA; 1 more
- POLR2F (RNA polymerase II, I and III subunit F): part of, IPI PMID:30190596; IDA PMID:9852112; IPI PMID:9852112; IEA; 1 more
- POLR2G (RNA polymerase II subunit G): part of, IPI PMID:30190596; IDA PMID:9852112; IPI PMID:9852112; IBA
- POLR2H (RNA polymerase II, I and III subunit H): part of, IPI PMID:30190596; IDA PMID:9852112; IPI PMID:9852112; IBA
- POLR2I (RNA polymerase II subunit I): part of, IPI PMID:30190596; IDA PMID:9852112; IPI PMID:9852112; IBA; 1 more
- POLR2J (RNA polymerase II subunit J): part of, IPI PMID:30190596; IDA PMID:9852112; IPI PMID:9852112; IEA; 1 more
- POLR2J2 (RNA polymerase II subunit J2): part of, IEA; IBA
- POLR2J3 (RNA polymerase II subunit J3): part of, IEA; IBA
- POLR2K (RNA polymerase II, I and III subunit K): part of, IPI PMID:30190596; IDA PMID:9852112; IPI PMID:9852112; IBA
- POLR2L (RNA polymerase II, I and III subunit L): part of, IPI PMID:30190596; IDA PMID:9852112; IPI PMID:9852112; IBA; 1 more
- POLR2M (RNA polymerase II subunit M): part of, IPI PMID:30190596; IPI with POLR2C, POLR2A, POLR2B PMID:30190596; IBA
- TUFT1 (tuftelin 1): part of, IBA

Identifier: GO:0005665
Synonyms: DNA-directed RNA polymerase II, core complex
Parent terms: is a nuclear DNA-directed RNA polymerase complex; part of RNA polymerase II, holoenzyme
